Phenotype: abnormal mitosis
Species: Mus musculus
Database: Mouse Genome Informatics, Mammalian Phenotype annotations of single-gene genotypes
Description: anomaly in the process of cell division including both division of the nucleus (karyokinesis) and the cytoplasm (cytokinesis)
Identifier: MP:0004046
Parent terms: is a abnormal cell cycle
Child terms with annotated genes: elevated level of mitotic sister chromatid exchange (11); decreased mitotic index (9); increased mitotic index (13); mitotic nondisjunction (1); abnormal mitotic spindle morphology (34); abnormal mitotic spindle assembly checkpoint (7); abnormal mitotic cytokinesis (4)

Genes whose perturbation gives this phenotype (79):
- Abraxas2 (BRISC complex subunit): Abraxas2<tm1.2Bwng>/Abraxas2<tm1.2Bwng> PMID:28860160
- Aurka (aurora kinase A): Aurka<Gt(XQ0149)Wtsi>/Aurka<Gt(XQ0149)Wtsi> PMID:18801727; Aurka<tm1.2Sbsn>/Aurka<tm1.2Sbsn> PMID:18345035
- Aurkb (aurora kinase B): Aurkb<tm1.2Mama>/Aurkb<tm2.2Mama> PMID:21613325; Aurkb<tm1.1Mama>/Aurkb<tm1.1Mama> PMID:21613325
- Brap (BRCA1 associated protein): Brap<tm1.1Yfng>/Brap<tm1.1Yfng> PMID:23673330
- Brca2 (breast cancer 2, early onset): Brca2<tm1Cam>/Brca2<tm1Cam> PMID:15375219
- Btrc (beta-transducin repeat containing protein): Btrc<tm1Paga>/Btrc<tm1Paga> PMID:12791266
- Bub1 (BUB1, mitotic checkpoint serine/threonine kinase): Bub1<tm1.1Jvd>/Bub1<+> PMID:17938250; Bub1<tm2Jvd>/Bub1<+> PMID:17938250; Bub1<tm1.1Jvd>/Bub1<tm2Jvd> PMID:17938250; 1 more
- Bub1b (BUB1B, mitotic checkpoint serine/threonine kinase): Bub1b<tm1Jvd>/Bub1b<tm1Jvd> PMID:16476774; Bub1b<tm2.1Jvd>/Bub1b<+> PMID:23300461; Bub1b<tm1.1Jvd>/Bub1b<+> PMID:31738183; 5 more
- Bub3 (BUB3 mitotic checkpoint protein): Bub3<tm1Jvd>/Bub3<+> PMID:12551952
- Cd79a (CD79A antigen (immunoglobulin-associated alpha)): Cd79a<tm6Cgn>/Cd79a<tm6Cgn> PMID:16860757
- Cdc20 (cell division cycle 20): Cdc20<tm1.1Pzg>/Cdc20<tm1.1Pzg> PMID:19528295
- Cdc25a (cell division cycle 25A): Cdc25a<tm1Dvb>/Cdc25a<tm1Dvb> PMID:18936171
- Cdca8 (cell division cycle associated 8): Cdca8<tm1Tatn>/Cdca8<tm1Tatn> PMID:18337066
- Cdk5rap2 (CDK5 regulatory subunit associated protein 2): Cdk5rap2<an>/Cdk5rap2<an> PMID:20460369; Cdk5rap2<Gt(RRF465)Byg>/Cdk5rap2<Gt(RRF465)Byg> PMID:20627074
- Cenpa (centromere protein A): Cenpa<tm1Khac>/Cenpa<tm1Khac> PMID:10655499
- Cenpc1 (centromere protein C1): Cenpc1<tm1Khac>/Cenpc1<tm1Khac> PMID:9448298
- Cenpe (centromere protein E): Cenpe<tm1Dwc>/Cenpe<tm1Dwc> PMID:12361599
- Cep135 (centrosomal protein 135): Cep135<em2Mama>/Cep135<em2Mama> PMID:34237032
- Cep63 (centrosomal protein 63): Cep63<Gt(EUCE0251h11)Hmgu>/Cep63<Gt(EUCE0251h11)Hmgu> PMID:26158450
- Chfr (checkpoint with forkhead and ring finger domains): Chfr<tm1Jc>/Chfr<tm1Jc> PMID:15793587
- Cimap3 (ciliary microtubule associated protein 3): Cimap3<tm1.1Heli>/Cimap3<+> PMID:20643351
- Col1a1 (collagen, type I, alpha 1): Col1a1<tm11(tetO-Nup88)Jvd>/Col1a1<+> PMID:26731471; Col1a1<tm13(tetO-Nup88)Jvd>/Col1a1<+> PMID:26731471
- Cpap (centrosome assembly and centriole elongation protein): Cpap<tm1a(EUCOMM)Wtsi>/Cpap<tm1a(EUCOMM)Wtsi> PMID:23166506; Cpap<tm1d(EUCOMM)Wtsi>/Cpap<tm1d(EUCOMM)Wtsi> PMID:24706806
- Ctnnd1 (catenin delta 1): Ctnnd1<tm1Abre>/Ctnnd1<tm1Abre> PMID:18809907
- Dido1 (death inducer-obliterator 1): Dido1<tm1Cmar>/Dido1<tm2Cmar> PMID:21660050
- Dna2 (DNA replication helicase/nuclease 2): Dna2<tm1.1Lzhg>/Dna2<+> PMID:23604072
- Dnttip1 (deoxynucleotidyltransferase, terminal, interacting protein 1): Dnttip1<em1Shmc>/Dnttip1<em1Shmc> PMID:32591534
- Dync1h1 (dynein cytoplasmic 1 heavy chain 1): Dync1h1<tm1.1Ics>/Dync1h1<+> PMID:36933672
- E4f1 (E4F transcription factor 1): E4f1<tm1Pisc>/E4f1<tm1Pisc> PMID:15226446
- Egr1 (early growth response 1): Egr1<tm1Jmi>/Egr1<tm1Jmi> PMID:15265859
- Eif6 (eukaryotic translation initiation factor 6): Eif6<tm1Sbif>/Eif6<+> PMID:18784653
- Esco2 (establishment of sister chromatid cohesion N-acetyltransferase 2): Esco2<tm1.2Ge>/Esco2<tm1.2Ge> PMID:22101327
- Fbxo5 (F-box protein 5): Fbxo5<tm1Dlim>/Fbxo5<tm1Dlim> PMID:16809773
- Fzr1 (fizzy and cell division cycle 20 related 1): Fzr1<Gt(RRJ067)Byg>/Fzr1<Gt(RRJ067)Byg> PMID:19160489
- Gadd45a (growth arrest and DNA-damage-inducible 45 alpha): Gadd45a<tm1Ajf>/Gadd45a<tm1Ajf> PMID:10508513
- Gfi1 (growth factor independent 1 transcription repressor): Gfi1<tm5.1(GFI1*)Tmo>/Gfi1<tm5.1(GFI1*)Tmo> PMID:22932805; Gfi1<tm5.1(GFI1*)Tmo>/Gfi1<+> PMID:22932805
- Gmnn (geminin): Gmnn<Gt(XT0615)Wtsi>/Gmnn<Gt(XT0615)Wtsi> PMID:16847348
- Hat1 (histone aminotransferase 1): Hat1<tm1.1Mrpa>/Hat1<tm1.1Mrpa> PMID:23754951
- Hnrnpa3 (heterogeneous nuclear ribonucleoprotein A3): Hnrnpa3<em1Ionsz>/Hnrnpa3<em1Ionsz> PMID:32321712
- Katnb1 (katanin p80 (WD40-containing) subunit B 1): Katnb1<tm1a(EUCOMM)Hmgu>/Katnb1<tm1a(EUCOMM)Hmgu> PMID:25521379
- Kif18a (kinesin family member 18A): Kif18a<tm1Zgwg>/Kif18a<tm1Zgwg> PMID:20981276; Kif18a<gcd2>/Kif18a<gcd2> PMID:25824710
- Kif20b (kinesin family member 20B): Kif20b<magoo>/Kif20b<magoo> PMID:24173802
- Klf14 (Kruppel-like transcription factor 14): Klf14<em1Cgw>/Klf14<em1Cgw> PMID:26439168
- Lats1 (large tumor suppressor): Lats1<tm1Noj>/Lats1<tm1Noj> PMID:23230145
- Lats2 (large tumor suppressor 2): Lats2<tm1Noj>/Lats2<tm1Noj> PMID:17478426
- Lmna (lamin A): Lmna<Dhe>/Lmna<+> PMID:21464947
- Mad2l1 (MAD2 mitotic arrest deficient-like 1): Mad2l1<tm1Sorg>/Mad2l1<tm1Sorg> PMID:10892650
- Mad2l1bp (MAD2L1 binding protein): Mad2l1bp<tm1.2Itl>/Mad2l1bp<tm1.2Itl> PMID:27374329
- Mcph1 (microcephaly, primary autosomal recessive 1): Mcph1<Gt(RRO608)Byg>/Mcph1<Gt(RRO608)Byg> PMID:20169082; Mcph1<tm1.1Zqw>/Mcph1<tm1.1Zqw> PMID:21947081
- Mideas (mitotic deacetylase associated SANT domain protein): Mideas<em1Shmc>/Mideas<em1Shmc> PMID:32591534
- Mis18a (MIS18 kinetochore protein A): Mis18a<tm1.2Kiik>/Mis18a<tm1.2Kiik> PMID:22516971
- Ncaph2 (non-SMC condensin II complex, subunit H2): Ncaph2<nes>/Ncaph2<nes> PMID:27737959
- Nek7 (NIMA (never in mitosis gene a)-related expressed kinase 7): Nek7<tm1Mot>/Nek7<tm1Mot> PMID:20473324
- Nsmce2 (NSE2/MMS21 homolog, SMC5-SMC6 complex SUMO ligase): Nsmce2<Gt(AA0032)Wtsi>/Nsmce2<+> PMID:26443207
- Nusap1 (nucleolar and spindle associated protein 1): Nusap1<tm1.1Gcm>/Nusap1<tm1.1Gcm> PMID:20807801
- Oga (O-GlcNAcase): Oga<Gt(YTC085)Byg>/Oga<Gt(YTC085)Byg> PMID:22314054
- Os (oligosyndactylism): Os/Os PMID:797312
- Paxip1 (PAX interacting (with transcription-activation domain) protein 1): Paxip1<tm1Gdr>/Paxip1<tm1Gdr> PMID:12588986
- Pds5a (PDS5 cohesin associated factor A): Pds5a<tm1.1Alos>/Pds5a<tm1.1Alos> PMID:24141881
- Pds5b (PDS5 cohesin associated factor B): Pds5b<tm1.2Alos>/Pds5b<tm1.2Alos> PMID:24141881
- Plk4 (polo like kinase 4): Plk4<tm1Jwd>/Plk4<tm1Jwd> PMID:11301255
- Primpol (primase and polymerase (DNA-directed)): Primpol<tm1.2Ado>/Primpol<tm1.2Ado> PMID:24267451
- Rae1 (ribonucleic acid export 1): Rae1<tm1Jvd>/Rae1<+> PMID:12551952
- Ranbp2 (RAN binding protein 2): Ranbp2<tm1Jvd>/Ranbp2<tm1.1Jvd> PMID:18394993; Ranbp2<tm1Jvd>/Ranbp2<tm1Jvd> PMID:18394993
- Rb1 (RB transcriptional corepressor 1): Rb1<tm1Fad>/Rb1<tm1Fad> PMID:16612004
- Rif1 (replication timing regulatory factor 1): Rif1<Gt(A045A01)Wrst>/Rif1<Gt(A045A01)Wrst> PMID:19948482
- Rtel1 (regulator of telomere elongation helicase 1): Rtel1<tm2.1Hdin>/Rtel1<tm2.1Hdin> PMID:24115439
- Sirt2 (sirtuin 2): Sirt2<tm1.1Cxd>/Sirt2<tm1.1Cxd> PMID:22014574; Sirt2<tm1.1Fwa>/Sirt2<tm1.1Fwa> PMID:23468428
- Smarca1 (SNF2 related chromatin remodeling ATPase 1): Smarca1<tm1.1Pick>/Smarca1<tm1.1Pick> PMID:22516202; Smarca1<tm1.1Pick>/Y PMID:22516202
- Spart (spartin): Spart<tm1.1Xen>/Spart<tm1.1Xen> PMID:22619377
- Stag1 (STAG1 cohesin complex component): Stag1<Gt(P099A04)Wrst>/Stag1<Gt(P099A04)Wrst> PMID:22415365; Stag1<Gt(P099A04)Wrst>/Stag1<+> PMID:22415365
- Tacc3 (transforming, acidic coiled-coil containing protein 3): Tacc3<tm1Tno>/Tacc3<tm1Tno> PMID:17359303
- Tdp2 (tyrosyl-DNA phosphodiesterase 2): Tdp2<tm1.1Huy>/Tdp2<tm1.1Huy> PMID:23505375
- Thoc2 (THO complex 2): Thoc2<em1Gecz>/Y PMID:38331934
- Topors (topoisomerase I binding, arginine/serine-rich): Topors<Gt(DTM034)Byg>/Topors<Gt(DTM034)Byg> PMID:20429939
- Ttyh1 (tweety family member 1): Ttyh1<tm1Tohe>/Ttyh1<tm1Tohe> PMID:20568244
- Wdr62 (WD repeat domain 62): Wdr62<Gt(AF0003)Wtsi>/Wdr62<Gt(AF0003)Wtsi> PMID:24875059
- Wt (waltzer-type): Wt/Wt PMID:5814491
- Zcchc8 (zinc finger, CCHC domain containing 8): Zcchc8<em1Sgao>/Zcchc8<em1Sgao> PMID:31747613

Further genes annotated to more specific terms (42):
Lig3, Haus6, Cep57, Mre11a, Magoh, B3gat3, Prickle1, Pcnt, Fancm, Ednrb, Birc5, Sptbn1, Ccp110, Tpx2, Nin, Pfn1, Eml1, Usp44, Pax3, Recql5, Tle6, Mad1l1, Crybb2, Kat8, Cda,
Gcn1, Tubg1, scb, Ywhae, Pml, Sirt1, Tsg101, Parp2, B4galt1, Recql, Pkhd1, Parp1, Mif, Snhg15, Plk1, Cep55, Atr
